Disease: hereditary spastic paraplegia
Species: Homo sapiens
Database: Rat Genome Database disease ontology annotations
Description: A paraplegia that is characterized by progressive stiffness and contraction (spasticity) in the lower limbs.
Identifier: DOID:2476
Synonyms: Charcot Marie Tooth Disease with Pyramidal Features, Autosomal Dominant; CMT with Pyramidal Features; familial spastic paraplegia; French settlement disease; Hereditary Motor and Sensory Neuropathy 5; hereditary motor and sensory neuropathy type V
Parent terms: is a motor peripheral neuropathy; is a paraplegia
Child terms with annotated genes: spastic ataxia 1 (1); Troyer syndrome (1); spastic ataxia 2 (1); spastic ataxia 3 (2); MAST syndrome (1); MASA syndrome (3); early-onset dystonia and/or spastic paraplegia (9); hereditary spastic paraplegia 70 (1); hereditary spastic paraplegia 79A (1); hereditary spastic paraplegia 87 (1); hereditary spastic paraplegia 88 (1); hereditary spastic paraplegia 89 (1); hereditary spastic paraplegia 90A (1); hereditary spastic paraplegia 90B (1); spastic tetraplegia, thin corpus callosum, and progressive microcephaly (1); hereditary spastic paraplegia 72B (1); hereditary spastic paraplegia 91 (1); hereditary spastic paraplegia 92 (1); hereditary spastic paraplegia 93 (1); neurodevelopmental disorder with behavioral abnormalities and childhood-onset spastic paraplegia (1); 3-methylglutaconic aciduria type 3 (2); hereditary spastic paraplegia 10 (1); hereditary spastic paraplegia 11 (159); hereditary spastic paraplegia 12 (1); hereditary spastic paraplegia 13 (1); hereditary spastic paraplegia 15 (1); hereditary spastic paraplegia 17 (1); hereditary spastic paraplegia 18 (1); hereditary spastic paraplegia 2 (2); hereditary spastic paraplegia 23 (1); hereditary spastic paraplegia 26 (1); hereditary spastic paraplegia 28 (1); hereditary spastic paraplegia 30 (1); hereditary spastic paraplegia 31 (1); hereditary spastic paraplegia 33 (39); hereditary spastic paraplegia 35 (2); hereditary spastic paraplegia 39 (1); hereditary spastic paraplegia 3A (1); hereditary spastic paraplegia 4 (6); hereditary spastic paraplegia 42 (1); hereditary spastic paraplegia 43 (1); hereditary spastic paraplegia 44 (1); hereditary spastic paraplegia 45 (1); hereditary spastic paraplegia 46 (1); hereditary spastic paraplegia 47 (2); hereditary spastic paraplegia 48 (1); hereditary sensory and autonomic neuropathy type 9 (1); hereditary spastic paraplegia 50 (2); hereditary spastic paraplegia 51 (1); hereditary spastic paraplegia 52 (1); hereditary spastic paraplegia 53 (1); hereditary spastic paraplegia 54 (1); hereditary spastic paraplegia 55 (1); hereditary spastic paraplegia 56 (1); hereditary spastic paraplegia 57 (1); hereditary spastic paraplegia 5A (5); hereditary spastic paraplegia 6 (1); hereditary spastic paraplegia 61 (1); hereditary spastic paraplegia 62 (1); hereditary spastic paraplegia 63 (1)
Evidence codes: EXP inferred from experiment; IAGP association of genotype and phenotype; ISS sequence or structural similarity

Genes annotated directly (72):
- HNRNPUL2-BSCL2 (HNRNPUL2-BSCL2 readthrough (NMD candidate)): IAGP from ClinVar PMID:25741868
- SPG7 (SPG7 matrix AAA peptidase subunit, paraplegin): IAGP from ClinVar PMID:11222789; IAGP from ClinVar PMID:14985266; IAGP from ClinVar PMID:16534102; 9 more
- SETX (senataxin): IAGP from ClinVar PMID:17096168; IAGP from ClinVar PMID:21190393; IAGP from ClinVar PMID:25174650; 1 more
- ALDH18A1 (aldehyde dehydrogenase 18 family member A1): IAGP from ClinVar PMID:25077174; IAGP from ClinVar PMID:25741868; IAGP PMID:26026163
- AP4E1 (adaptor related protein complex 4 subunit epsilon 1): IAGP from ClinVar PMID:25741868
- ATL1 (atlastin GTPase 1): IAGP from ClinVar PMID:21336785; IAGP from ClinVar PMID:25741868
- SPTAN1 (spectrin alpha, non-erythrocytic 1): IAGP from ClinVar PMID:25741868
- AP4B1-AS1 (AP4B1 antisense RNA 1): IAGP from ClinVar PMID:25741868
- KIF5A (kinesin family member 5A): IAGP from ClinVar PMID:15452312; IAGP from ClinVar PMID:18500496; IAGP from ClinVar PMID:25741868; 1 more
- PQBP1 (polyglutamine binding protein 1): EXP from CTD PMID:14634649
- SPG11 (SPG11 vesicle trafficking associated, spatacsin): IAGP from ClinVar; IAGP from ClinVar PMID:16199547; IAGP from ClinVar PMID:18067136; 15 more
- AP4S1 (adaptor related protein complex 4 subunit sigma 1): IAGP from ClinVar PMID:25741868
- DSTYK (dual serine/threonine and tyrosine protein kinase): IAGP from ClinVar PMID:25741868
- TECPR2 (tectonin beta-propeller repeat containing 2): EXP from CTD PMID:23176824; IAGP from ClinVar; IAGP from ClinVar PMID:25741868
- AP4M1 (adaptor related protein complex 4 subunit mu 1): IAGP from ClinVar PMID:16199547; IAGP from ClinVar PMID:17576681; IAGP from ClinVar PMID:25741868
- AP5Z1 (adaptor related protein complex 5 subunit zeta 1): IAGP from ClinVar PMID:20613862; IAGP PMID:20613862; IAGP from ClinVar PMID:24033266; 5 more
- ZFR (zinc finger RNA binding protein): IAGP from ClinVar PMID:17576681; IAGP from ClinVar PMID:25741868; IAGP from ClinVar PMID:28492532
- RTN2 (reticulon 2): IAGP from ClinVar PMID:25741868
- GJC2 (gap junction protein gamma 2): IAGP from ClinVar PMID:25741868
- VPS37A (VPS37A subunit of ESCRT-I): IAGP from ClinVar PMID:25741868
- RNASEH2B (ribonuclease H2 subunit B): IAGP from ClinVar; IAGP from ClinVar PMID:16845400
- SPG21 (SPG21 abhydrolase domain containing, maspardin): IAGP from ClinVar PMID:14564668; IAGP from ClinVar PMID:25741868 | susceptibility, IAGP PMID:14564668
- C19orf12 (chromosome 19 open reading frame 12): IAGP from ClinVar PMID:21981780; IAGP from ClinVar PMID:23269600; IAGP from ClinVar PMID:25741868
- HSPD1 (heat shock protein family D (Hsp60) member 1): IAGP from ClinVar PMID:17072495; IAGP from ClinVar PMID:18414213; IAGP from ClinVar PMID:18452155; 2 more | susceptibility, IAGP PMID:11898127
- SPAST (spastin): IAGP from ClinVar; IAGP from ClinVar PMID:10699187; IAGP from ClinVar PMID:11039577; 9 more
- ABHD16A (abhydrolase domain containing 16A, phospholipase): IAGP from ClinVar PMID:25741868
- CPT1C (carnitine palmitoyltransferase 1C): IAGP from ClinVar PMID:25741868
- BSCL2 (BSCL2 lipid droplet biogenesis associated, seipin): IAGP PMID:13680364
- CYP7B1 (cytochrome P450 family 7 subfamily B member 1): EXP from CTD PMID:18252231; IAGP from ClinVar PMID:15007371; IAGP from ClinVar PMID:18252231; 6 more
- L2HGDH (L-2-hydroxyglutarate dehydrogenase): IAGP PMID:24573090
- TWNK (twinkle mtDNA helicase): IAGP from ClinVar PMID:25741868
- FA2H (fatty acid 2-hydroxylase): IAGP from ClinVar PMID:23812641; IAGP from ClinVar PMID:24033266; IAGP from ClinVar PMID:25741868
- WDR48 (WD repeat domain 48): IAGP from ClinVar PMID:25741868
- GBA2 (glucosylceramidase beta 2): IAGP from ClinVar PMID:24252062; IAGP from ClinVar PMID:25741868
- AMPD2 (adenosine monophosphate deaminase 2): IAGP from ClinVar PMID:25741868
- ERLIN1 (ER lipid raft associated 1): IAGP from ClinVar PMID:25741868
- NT5C2 (5'-nucleotidase, cytosolic II): IAGP from ClinVar PMID:25741868
- USP8 (ubiquitin specific peptidase 8): IAGP from ClinVar PMID:17576681; IAGP from ClinVar PMID:25741868; IAGP from ClinVar PMID:28492532
- ADGRB2 (adhesion G protein-coupled receptor B2): IAGP from ClinVar PMID:25741868
- MAG (myelin associated glycoprotein): IAGP from ClinVar PMID:25741868; IAGP from ClinVar PMID:28492532
- AP5B1 (adaptor related protein complex 5 subunit beta 1): IAGP from ClinVar PMID:28832565
- COL5A3 (collagen type V alpha 3 chain): IAGP from ClinVar PMID:25741868
- SACS (sacsin molecular chaperone): IAGP from ClinVar PMID:15156359; IAGP from ClinVar PMID:18465152; IAGP from ClinVar PMID:19779133; 3 more
- KIF1C (kinesin family member 1C): IAGP from ClinVar PMID:17576681; IAGP from ClinVar PMID:25741868; IAGP from ClinVar PMID:28492532
- ERLIN2 (ER lipid raft associated 2): IAGP from ClinVar PMID:18414213; IAGP from ClinVar PMID:25741868
- L1CAM (L1 cell adhesion molecule): IAGP from ClinVar PMID:10797421; IAGP from ClinVar PMID:11438988; IAGP from ClinVar PMID:18414213; 1 more
- PGAP1 (post-GPI attachment to proteins inositol deacylase 1): IAGP from ClinVar PMID:24784135; IAGP from ClinVar PMID:25741868
- BORCS7 (BLOC-1 related complex subunit 7): ISS from MouseDO
- REEP1 (receptor accessory protein 1): IAGP from ClinVar PMID:16826527; IAGP from ClinVar PMID:25741868; IAGP from ClinVar PMID:28832565
- DDHD2 (DDHD domain containing 2): IAGP from ClinVar; IAGP from ClinVar PMID:17576681; IAGP from ClinVar PMID:25741868
- SPART (spartin): IAGP from ClinVar PMID:25741868
- CCT5 (chaperonin containing TCP1 subunit 5): IAGP from ClinVar PMID:28492532
- MILR1 (mast cell immunoglobulin like receptor 1): IAGP from ClinVar PMID:24033266
- ZFYVE26 (zinc finger FYVE-type containing 26): IAGP from ClinVar PMID:16199547; IAGP from ClinVar PMID:17576681; IAGP from ClinVar PMID:18394578; 3 more
- CYP2U1 (cytochrome P450 family 2 subfamily U member 1): IAGP from ClinVar PMID:25741868
- DDHD1 (DDHD domain containing 1): IAGP from ClinVar PMID:23176821; IAGP from ClinVar PMID:25741868
- AP4B1 (adaptor related protein complex 4 subunit beta 1): IAGP from ClinVar PMID:25741868
- GAD1 (glutamate decarboxylase 1): IAGP from ClinVar PMID:25741868
- MTRFR (mitochondrial translation release factor in rescue): IAGP from ClinVar PMID:25741868
- PNPLA6 (patatin like domain 6, lysophospholipase): EXP from CTD PMID:20382209; IAGP from ClinVar PMID:25741868
- ARSI (arylsulfatase family member I): IAGP from ClinVar PMID:28492532; IAGP from ClinVar PMID:28832565
- NIPA1 (NIPA magnesium transporter 1): IAGP from ClinVar PMID:25741868
- MT-TK (mitochondrially encoded tRNA lysine): IAGP from ClinVar PMID:12784281
- ALS2 (alsin Rho guanine nucleotide exchange factor ALS2): IAGP from ClinVar PMID:17576681; IAGP from ClinVar PMID:25741868; IAGP from ClinVar PMID:26467025
- POLG (DNA polymerase gamma, catalytic subunit): IAGP from ClinVar PMID:11431686; IAGP from ClinVar PMID:11555352; IAGP from ClinVar PMID:12210792; 6 more
- BICD2 (BICD cargo adaptor 2): IAGP from ClinVar PMID:28492532
- SLC16A2 (solute carrier family 16 member 2): IAGP from ClinVar PMID:25741868; IAGP from ClinVar PMID:28832565
- KIF1A (kinesin family member 1A): IAGP from ClinVar PMID:17576681; IAGP from ClinVar PMID:21376300; IAGP from ClinVar PMID:25265257; 3 more
- SORL1 (sortilin related receptor 1): IAGP from ClinVar PMID:25741868
- WASHC5 (WASH complex subunit 5): IAGP from ClinVar; IAGP from ClinVar PMID:25741868
- LOC126806583: IAGP from ClinVar PMID:25741868
- SLC33A1 (solute carrier family 33 member 1): IAGP from ClinVar PMID:24583203; IAGP from ClinVar PMID:25741868

Genes annotated directly: IAGP from ClinVar (10):
SLC1A5 TUBB4A DNAJC16 JAK3 PLEKHG5 NRG1 ADAR DYNC1H1 MYT1 KIDINS220

Further genes annotated to more specific terms (223):
SARS2, SNRNP200, GARS1, CASK, TBCK, B4GALNT1, GABRB2, CACNA1D, FGG, FAT4, KDM5C, MT-ATP6, PLP1, MT-ND4, KIRREL3, ATP13A2, SPOP, MUTYH, ARID1B, UCHL1, TRMU, SAMHD1, HFE, TUBA1A, CHCHD10,
OPA1, NUBPL, EHMT1, ABCA4, TGFB1, COL2A1, KANSL1, SLC6A3, RTTN, CNKSR2, PHF6, CLCN1, IFIH1, DCX, COL6A3, DHX30, ARL6IP1, TBR1, PLA2G6, NDUFAF6, COL6A2, TMCO1, MYO7A, ADCY5, CAMTA1,
TBC1D24, SLC6A1, TBCB, IRF2BPL, RNASEH2A, KCNB1, SMARCA4, SOD1, MCOLN1, GNB1, TUBB3, CP, LOC126862571, SNAPC4, THAP1, CACNA1A, PAFAH1B1, TAF1, EXT1, TARS2, KDM5B, KMT2B, FGA, ATP7A, ELOVL4,
AMFR, SCN2A, BRAF, NSD1, POLR3A, NHS, YARS1, LRP5, RNF170, FUS, FGFR1, COL9A3, PIEZO2, VPS13A, DMD, AGO2, SELENOI, COL11A1, MRPS34, CCDC88C, C6orf47, HNRNPDL, EZH1, LRBA, MT-CO1,
VAMP1, CREBBP, TBCD, TCF4, TRPV4, HSPB1, COX20, PRKCE, DNM1L, ATPAF2, CIC, COL4A1, PUF60, KPNA3, ATP5MC3, VPS13D, MIPEP, LAMB1, OPA3, SLC34A3, MEF2C, TBK1, STUB1, PTEN, TCEAL1,
KMT2C, MFSD8, NONO, MVK, ARHGEF9, CCDC82, ARSB, NSD2, KCNJ2, USP9X, MYH7, ENTPD1, SLC9A1, TMEM63C, LMNA, EARS2, MBOAT7, GAMT, RYR1, GRIN1, MT-TH, CACNA1S, GBE1, DNM1, ECHS1,
MARS2, PCYT2, IGHMBP2, MECP2, ANKRD11, DGKZ, COL5A1, NPTN, KIF4A, ANK2, CSF1R, DHDDS, FARS2, HPDL, IBA57, COL3A1, SPTSSA, PI4KA, ATP1A3, NFU1, BRCA1, ATN1, ACTN2, CAPN1, INO80,
STT3A, BDP1, PMPCB, SLC1A4, DOK7, NAA15, ZFYVE27, GRIN2B, PDHA1, CUL4B, NUS1, CLCN4, CHD3, FICD, MARS1, TRPM3, CHD7, PAX5, SETBP1, DARS2, CSMD1, TOMM70, MAGEL2, ARID2, GFAP,
TTN, UBAP1, MSTO1, GNAS, GABRB3, KCNC3, FLNA, TFG, MORC2, CTNNB1, REEP2, NUDT2, RTN4IP1, KCNQ2, ATM, UBE3A, MED12, CEP41, H1-4, GLS, THOC6, SATB2, KMT2E
